# mitochondrial DNA depletion syndrome 7

Organism: Homo sapiens
Source: Alliance of Genome Resources disease annotations
Evidence codes: IAGP association of genotype and phenotype; IEA electronic annotation

A mitochondrial DNA depletion syndrome that is characterized by progressive ataxia, hypotonia, hyporeflexia, athetosis and sensory impairment and has material basis in autosomal recessive homozygous or compound heterozygous mutation in the C10ORF2 gene, which encodes the twinkle and twinky proteins, on chromosome 10q24.

Associated genes (1):
- TWNK (twinkle mtDNA helicase): implicated via orthology, IEA based on Twnk (Mmu) | implicated, IAGP

Identifier: DOID:0080126
Synonyms: infantile onset spinocerebellar ataxia; IOSCA; mitochondrial DNA depletion syndrome 7 (hepatocerebral type); MITOCHONDRIAL HEPATOPATHY; MTDPS7; OHAHA syndrome
Parent terms: is a autosomal recessive cerebellar ataxia; is a Mitochondrial DNA Depletion Syndrome, Hepatocerebral Form, Autosomal Recessive
